leukocyte migration involved in inflammatory response
Danio rerio, Gene Ontology annotations

The movement of a leukocyte within or between different tissues and organs of the body contributing to an inflammatory response.

Identifier: GO:0002523
Parent terms: is a leukocyte migration; part of inflammatory response
Child terms with annotated genes: leukocyte chemotaxis involved in inflammatory response (2)
Aspect: biological process
Evidence codes: IMP mutant phenotype

Genes annotated directly (3):
- cxcl8a (C-X-C motif chemokine ligand 8a): acts upstream of or within, IMP PMID:23509368
- cxcl8b.1 (C-X-C motif chemokine ligand 8b, tandem duplicate 1): acts upstream of or within, IMP PMID:23509368
- duox (dual oxidase): acts upstream of or within, IMP PMID:19494811

Further genes annotated to more specific terms (2):
nsmaf ninj1
